# glyoxylate metabolic process

Organism: Bos taurus
Source: Gene Ontology annotations
Aspect: biological process
Evidence codes: ISS sequence or structural similarity

The chemical reactions and pathways involving glyoxylate, the anion of glyoxylic acid, HOC-COOH.

Genes annotated directly (1):
- MGAT4A (alpha-1,3-mannosyl-glycoprotein 4-beta-N-acetylglucosaminyltransferase A): involved in, ISS

Further genes annotated to more specific terms (2):
AGXT2 HOGA1

Identifier: GO:0046487
Synonyms: glyoxylate metabolism
Parent terms: is a aldehyde metabolic process; is a monocarboxylic acid metabolic process
Child terms with annotated genes: glyoxylate catabolic process (2)
